Organism: Danio rerio
Source: Gene Ontology annotations
Aspect: biological process
Evidence codes: IBA biological aspect of ancestor

Genes annotated directly (1):
- plat (plasminogen activator, tissue): involved in, IBA

GO term: smooth muscle cell migration
The orderly movement of a smooth muscle cell from one site to another, often during the development of a multicellular organism.
Identifier: GO:0014909
Parent terms: is a muscle cell migration
